cellular iron ion homeostasis (GO:0006879)
Saccharomyces cerevisiae, YeastEnrichr library GO Biological Process 2018

Set type: genes annotated to a Gene Ontology biological process

Genes (43):
- AFT2 (Aft2p)
- ARH1 (NADPH-adrenodoxin reductase)
- ARN1 (siderophore transporter)
- ARN2 (siderophore transporter)
- ATM1 (ATP-binding cassette Fe/S cluster precursor transporter ATM1)
- ATX1 (copper metallochaperone ATX1)
- CCC1 (Ccc1p)
- CCC2 (Cu(2+)-transporting P-type ATPase CCC2)
- CTH1 (putative mRNA-binding protein CTH1)
- CUP2 (Cup2p)
- ENB1 (Enb1p)
- ERG29 (Erg29p)
- ERV1 (flavin-linked sulfhydryl oxidase)
- FRE1 (ferric/cupric-chelate reductase)
- FRE2 (ferric/cupric-chelate reductase)
- FRE3 (ferric-chelate reductase)
- FRE4 (ferric-chelate reductase)
- FRE5 (putative ferric-chelate reductase)
- FRE6 (putative ferric-chelate reductase)
- GEF1 (Gef1p)
- GEX1 (glutathione exchanger)
- GEX2 (glutathione exchanger)
- GGC1 (Ggc1p)
- GRX3 (monothiol glutaredoxin GRX3)
- GRX4 (monothiol glutaredoxin GRX4)
- HAA1 (Haa1p)
- HMX1 (Hmx1p)
- ISU1 (iron-binding protein ISU1)
- ISU2 (putative iron-binding protein ISU2)
- MAC1 (Mac1p)
- MMT1 (Mmt1p)
- MMT2 (Mmt2p)
- MTM1 (Mtm1p)
- NFS1 (cysteine desulfurase)
- OCT1 (metalloendopeptidase)
- PCA1 (cation-transporting P-type ATPase PCA1)
- SIT1 (siderophore transporter)
- SMF3 (putative divalent metal ion transporter SMF3)
- TIS11 (Tis11p)
- UTR1 (NADH/NAD(+) kinase)
- VMA3 (H(+)-transporting V0 sector ATPase subunit c)
- YFH1 (ferroxidase)
- YLR126C (putative amidotransferase)
